Organism: Homo sapiens
Source: GTRD 20.06 (part 7 of 7)
Method: at least one ChIP-seq meta-cluster of the factor in the promoter, -1000 to +100 bp from the transcription start site

Bound genes, continued:
ARMC8, LOC105378333, TMEM9, ALOXE3, CAMP, HSPA5, PSMD8, GABPA, MIR5091, TRAM2-AS1, TUT4, TRAF3, GIN1, ENSG00000260420, PRICKLE4, AC123912.1, ENSG00000258469, TM4SF5, STIL, MAPK1, AC006058.3, ENSG00000257718, RADIL, ENSG00000237139, ID4,
ENSG00000238189, AC006238.1, KMT2D, SOD2P1, IRAG1-AS1, LINC01191, LHFPL7, DDA1, MPST, RNU4ATAC, ENSG00000224436, EIF2B5, MLLT1, GSK3B, CKB, PSMD9, ENSG00000254363, RIPK2, E2F4, SP7, PKIB, GDF10, XRN1, NHEJ1, NOP53,
DYNC1LI2-DT, ENSG00000240429, BTG2, JADE3, ISY1-RAB43, CDC25C, ENSG00000242156, ENSG00000246889, ATP5F1D, ZNF692-DT, RPL37P10, ENSG00000263551, HSPA12B, ENSG00000255581, AC090527.3, AC024451.4, DHX15, LPL, ENSG00000217159, SPDYA, DTD1, ENSG00000272916, ENSG00000176659, RHBDL1, PROSER1,
ENSG00000278969, RPL31P7, CDADC1, IGKV3-11, TBX15, RPH3AL, CCNK, TARDBP, ENSG00000234663, OLIG2, ENSG00000261029, SLC5A6, FBLN5, AAAS, STX18-IT1, PLCXD1, SAP130, CASP8, PCBP1, SLC36A1, FNDC5, ARG2, HOXB5, ENSG00000270149, SNAI3-AS1,
ENSG00000279803, SUSD1, SLC25A3, AP003717.1, ENSG00000256379, ZNF747-DT, ANKRD2, TRPC1, SNORD13, HSD11B2, USP46-DT, SDAD1, CCDC126, RC3H1, AL513211.1, PRXL2B, PNMT, HADHB, P3H3, MAPDA, LYPD6B, RPL7AP14, DYRK3-AS1, AL358781.1, IFI30,
PHC1, DEGS1, CACHD1, MS4A15, LDHC, DHX35, LAMP1, SLC31A1, FCHO1, LIPT1, IGLC5, GPCPD1, TTF1, ELMOD3, IFT57, NPHP3-AS1, RC3H2, KNCN, ABCA17P, CITED2, MDN1, SYNGR4, FSTL4, ENSG00000224086, TNRC6A,
RBM38, AL391335.1, DPH5-DT, RPS3, DCTD, RPL36AP37, KIF17, LAMTOR4, SIT1, SCARB1, TGFBR3L, ENSG00000235513, ENSG00000234174, CFAP36, METTL15, ANKRD13D, SAMMSON, PRCC, AC118754.2, SPDL1, DHRS4-AS1, MSANTD4, ZDHHC21, ENSG00000224187, DNAL4,
H4C2, ETS1, ENSG00000272145, NAP1L1, ENSG00000248861, GSTK1, MCAT, ENSG00000203307, ENSG00000251279, TPRG1L, SATB2, MPV17, HMHB1, OTUD6B, TBPL1, ZPR1, EEIG1, LINC02014, AC092171.4, KRTAP5-11, PPIH, KCNJ6, TIMM17A, ATP23, CENPK,
LINC00951, RNF40, AL133346.1, ENSG00000277465, MGST2, ADRB1, DYNC1LI1, ZNF799, PSMA1, SCN2A, LOC124901861, ATP6V1G1P5, CANT1, AC011586.1, LOC101928389, CDON, ENSG00000205716, CCR8, CAPRIN1, MTHFSD, LINC01635, FLT3LG, SVIP, TNFRSF10C, ENSG00000228956,
RNU1-1, FRMD4B, TMEM186, CIBAR1, STARD13, DPF2, CD63-AS1, PTPN21, PACC1, ENSG00000283580, CCDC146-AS1, ENSG00000254687, SPAG7, PNPLA1, TTBK2, SOCS2, THEM6, LOC124900305, THG1L, STAT3, TRPM2, RAB44, OVOL2, BSDC1, RCE1,
MIR4479, LRRC46, USP34, PISD, LTBP4, CAD, PRKAR2A-AS1, ENSG00000273189, NQO1, ARAF, Z94721.1, RDH12, COIL, GSTCD, TNPO1, TMEM254, USP32, ENSG00000255161, AP001412.1, ENSG00000158169, DCXR-DT, HHEX, ALDH1B1, NRXN3, LIFR-AS1,
ENSG00000144785, DNAJC28, SLCO2B1, ARHGAP33, DCSTAMP, ENSG00000254760, RRAGA, COX17, KDM7A-DT, CALY, USP20, LINC01623, WEE1, KRTAP12-4, ENSG00000267268, ENSG00000244513, ITGA3, METTL5, ENSG00000273179, NEUROG1, CD300A, NPHP3-ACAD11, CXorf58, PCNX4-DT, FAM174A,
DEFB130D, PCDHB13, VPS28, TRBV12-2, ST8SIA2, LOC105371240, CSNK2B, AC099811.1, CLSPN, MIR145, ENSG00000132832, CSF1R, AC005944.1, BTK, HYKK, TMEM268, IGHV4-28, AL583722.2, MTRF1L, FXYD3, MRPL13, RASSF7, ARSI, DEUP1, TMBIM4,
MCRIP1, HTT, ENSG00000188185, IGFLR1, HOXB8, LINC00587, LINC00243, ENSG00000225632, MIR5695, RPSA, UPP1, AC093788.1, TRAPPC2, AC092119.3, RPL36A, WDR12, HMX2, RCC1, KCNE3, NUDT17, MT-ND3, DCLRE1C, ENSG00000233203, ENSG00000271855, ZNF667,
BCL2L13, ENSG00000219993, FAABTP, PIGO-AS1, AOAH, ELK4, ENSG00000232342, ZBED4, SOX15, WRNIP1, AC087235.2, LINC01259, TCL1A, SSBP1, CEP192, NDE1, STAG3, PARL, CDV3, KBTBD11-OT1, SLC12A1, DYNC1I2, CACNA1D, CDK10, ENSG00000255507,
LGALS9C, TRIM22, LUCAT1, AC136628.1, LINC03051, DAP-DT, VDAC3, ZNF69, ZDHHC24, ENSG00000259349, PDE6B, ENSG00000260093, CRYL1, DGUOK, LBX1, ACOT13, ENSG00000236153, NSG1, CISD3, DNAJB1, SH2D3C, ENSG00000223734, ENSG00000224897, MRPL52, TTLL1,
NTAN1, AL450267.1, ARHGEF2-AS2, ENSG00000253695, PRH1, ATP6V0A4, MANEA-DT, CKAP2-DT, SNHG33, PPM1K-DT, GFOD3P, CFAP20, ANKEF1, VPS18, AC015726.2, RN7SL774P, POGK, SEPTIN9-DT, CLEC17A, ENSG00000267239, CD79A, HHATL, SNHG29, ENSG00000231398, MTDH,
IGF2R, TECPR2, RPL34P6, NUDT16, MTURN, AL162591.2, SLC9A4, ZBED3-AS1, AL592494.2, ENSG00000255330, MS4A1, NXT2, OPLAH, ATP1A2, SNAI2, LINC00240, IRF9, CCDC69, FAM47E, AL355490.2, IGHV3-23, HNF4A-AS1, NDC1, LINC03053, CDK15,
KAT14, ENSG00000267002, SLC25A40, ENO1-AS1, TNFSF13, ATP8B4, RNF167, RPL34P23, ENSG00000244283, MYCBP, RIN3, ENSG00000258653, GREP1, NLRP12, HNRNPL, TSR2, SMAD5, TFPT, C11orf91, CHAF1A, DLX6, FCHSD2, CLDN4, MFN1, ENSG00000268107,
EXOC4, ICE1, COG6, SULT1A1, SUN5, AFG3L2, ATG4C, TRIM59, RANBP2, RIDA, TRAV23DV6, CYMP, ENSG00000243193, AC023389.1, ENSG00000004866, ENSG00000269749, ANK2, NOX5, CT66, NFATC4, ZNF189, LINC01281, SAMSN1-AS1, ELK3, ARRDC2,
MAP3K7CL, AC104365.3, C7orf25, RAB2B, AC090510.2, INPP5B, AL021578.1, ENSG00000282381, DERL3, PIP4K2C, UQCC3, ENSG00000283010, CDK18, RWDD3-DT, AC027644.3, BRF2, EVPL, AP003476.1, LHFPL5, ZSWIM1, SLIT2, SPHK1, FSTL3, BHLHE41, ASTL,
ENSG00000274922, RPS18, FBXO44, NFU1, RN7SKP11, MAPK8IP2, U91328.2, BLOC1S2, BRMS1L, KRT19, AL161421.1, ZNF79, LINC01359, ENSG00000236816, SURF2, MORN2, ALDH2, SEMA7A, NUDT19P4, ENSG00000260565, HOXA13, C3orf38, HYAL3, MIR6165, CIART,
LINC01790, G3BP1, MT-TS2, EIF2B2, LINC02024, RIC8B, PARP16, GRB10, PLAU, TMEM267, ENSG00000277541, ITPR1-DT, MIR6068, BRWD1, NCBP1, GMCL1, CUL4A, GPAT4, ENSG00000248503, ENSG00000220745, CLYBL, H2AC7, SNHG19, ENSG00000247324, DDX1,
AREL1, BACE1, HS6ST1, SCAF11, VIRMA, SYS1, RN7SK, INA, POM121L2, ADCK2, AL121612.1, CDC20B, RBM42, KLHL7, ENSG00000253483, POLE3, CENPF, ENSG00000224579, TRAJ41, GGT5, FKTN, TRAJ5, ZC3H12A, NUDT4, SLC35F3,
SF1, BCAP29, ENSG00000276841, LINC00690, RSU1, AL049597.2, MTATP8P1, AC091564.6, POLA1, PDE7A, PXMP4, MYD88, CIAO1, SGTB, ENSG00000261611, MT-TE, RNA5SP390, EXOC5, ENSG00000260493, GATA6-AS1, ATXN7L3-AS1, CZIB-DT, HPGD, CCHCR1, ENSG00000272384,
ARHGEF6, RPL37P9, BCL7C, TRAPPC6A, AL513314.1, MT-RNR1, DHDDS, PLCG1, KCNAB2, COL25A1, ENSG00000231471, LACTB, BICD2, AP002478.2, SOCS1, SRRM3, CDPF1, NFKBIL1, SEC62, CPA1, CYMP-AS1, HRK, UBAP2L, PPP1R15B, LOC100419928,
ENSG00000259699, NCBP3, SLC25A26, MRPS27, SMIM1, ENSG00000227118, ENSG00000279393, AOX2P, RARS2, CCDC144CP, MED13, RAB1B, RASAL1, F2R, LINC00968, RPL13, ASAH1, VAV1, SYNPO2L, SIVA1, HCG27, TMEM191B, COQ3, ENSG00000251301, SDR39U1,
NOAZFP, SLC9A8, PHF10, LRR1, ENSG00000231793, CSTF2, FCRL5, ENSG00000273432, SUCLA2, C1QL3, CDK9, MAP2K2, FAM187A, CDH13-AS2, PRKY, HPF1, CARD10, ME3, ENSG00000279065, OXT, MIR193BHG, LGALS3BP, AC087501.3, MIR3617, SYNM,
PUS10, ADAMTS13, RAPH1, ENSG00000258186, ATP13A2, ENSG00000256966, FBXW8, TRGJP1, GLRA2, ARL10, ENSG00000283460, NLRC3, SPSB1, SIRPB1, ENSG00000248926, EXD3, ZMPSTE24, MAP3K8, ECI2, TRAJ59, RNU6-324P, GNAI2, CTNNA1, RACGAP1, ENSG00000221990,
ACACB, ENSG00000116957, NACC2, EWSAT1, JAK1, SYS1-DBNDD2, ENSG00000260219, TYW3, CD93, IER3, AC022916.1, ENSG00000228274, ENSG00000214121, EGR2, ENSG00000258677, RNF10, SLC9A3-OT1, ZNF385C, MIR6781, ENSG00000267265, AL354707.1, AC006159.2, SLC8A1, PSMB8, SCIRT,
CCDC177, MEGF6, USP13, KLHL35, POM121, ZNF292, YOD1, MTRR, GMFB, PSMB3, MTCL1, SAP30BP, ENSG00000237021, ENSG00000233529, ENSG00000258633, AKAP8, HMOX1, ZNF91, HNF4G, MCC, MT1F, CCDC25, ACAP3, MIR638, FA2H,
PEX19, CDKN2C, MIR4257, NDUFS2, NBPF25P, IGHV3-65, SBDSP1, ANKRD31, ENSG00000280367, PTER, PIM1, LGI2, ZNF571, MNAT1, VPS4A, ZNF30, RSRC1, ENSG00000224680, ENSG00000271727, RAB6A, DMC1, ANKRD19P, KCTD3, OPN3, SP140,
EMX1, CITED4, RNF135, LOC124904963, ENSG00000256164, LRRC23, AC093766.1, MIR6846, DAB1, ERVFRD-1, CHPT1, RIBC1, ATF6, ENSG00000258620, PCOLCE-AS1, BBS12, ENSG00000279840, ENSG00000278013, ENSG00000243832, CCDC88C, MED11, USPL1, ENSG00000251003, SMARCD2, AL449266.1,
RGS12, LINC00620, TRPT1, LY6G5C, PAXIP1-DT, HEXIM1, GOLGA4, LACC1, PKIA, CNOT3, SMAD1-AS2, SLC1A3-AS1, TMEM60, AC011468.5, HOXA11, PCGF5, MYH14, TRBV13, BBS4, SUGT1-DT, AL445685.1, ENSG00000233456, GLO1, RPL8, LOC124904116,
LINC02593, CABIN1, RPL23AP5, ENSG00000226756, ZNF818P, ZBED6, ENSG00000249069, IPO11, SETD6, INF2, PSCA, ENSG00000259416, C8G, CDC37L1-DT, DHX40, TWF2, UBE2E3, LTA4H, ENSG00000227755, ENSG00000232334, PHKB, POU2AF1, SCIN, COXFA4, TTC28-AS1,
AC084082.1, SF3B2, ELF1, ZNF513, SLC34A1, CTSZ, CACNB4, CHKB, BAX, ONECUT2, ILF3-DT, MIR3912, ENSG00000228816, NBR2, NDUFB3, CFH, PLEKHA3, ENSG00000264070, LINC00539, BMP1, ZDHHC12, HDAC4-AS1, ANKRD37, MIR4729, TOMM7,
SIAE, ITSN1, ACOT9, NDUFV2, DDIT4L-AS1, RECK, ENSG00000180385, EXOSC8, CDIPTOSP, ATAD3C, ATAD3A, H4C5, ENSG00000232857, LINC00254, CCL5, CCDC127, SLC1A3, NGF-AS1, LOC105378482, ADAP1, RPS15AP26, ENSG00000273998, COX5B, STK11IP, ZNF132,
WRAP73, CAMKMT, ZNF460-AS1, ASB10, NIT2, C11orf98, AC011815.2, KCTD6, RPS14, TTC7B, MAP2K6, ITGA11, TBK1, ENSG00000268400, CHCT1, MIER2, AP1AR, TM4SF4, AC022154.1, FAM124B, PPP1R1C, PHF14, FAM86B3P, SHPRH, TTC39A,
TCOF1, ENSG00000262818, MYLK, INO80B, SIKE1, AC116036.2, WNT10B, PAGR1, ENSG00000274322, SGCE, TXNDC12, WDR11-DT, ENSG00000260498, SDE2, LINC02756, PRDM16, HLA-DMA, LIN52, RBMXL1, TRBV10-2, MCM5, CENPB, RNU6-409P, NFKBIB, CLN3,
ATRNL1, GPR3, NAXE, ENSG00000231909, AP2S1, SUGP1, ZFR, TRPM1, SFXN1, TBC1D23, ENSG00000280177, TMEM182, AL358933.1, AF279873.3, FUT8, FBXO16, PLEKHA7, ZNF236-DT, TM9SF4, LYST, ENSG00000250485, AFAP1L2, NNT, TLCD3B, MCM6,
HK1, SSTR3, ADGRL2, LMAN2, DEDD, MIR4526, ILRUN-AS1, AL161756.1, RAB22A, SNORD26, DTNA, AL160004.1, PRUNE1, LRRC8C-DT, SNX6, ARRDC1-AS1, DTX1, DAXX, ENSG00000270790, BASP1-AS1, PDF, ENSG00000228043, RPAP3, ALKBH8, TNNT2,
NKX2-6, FBXO38, LINC01159, CYP19A1, GCSH, LINC02226, ENSG00000214772, PCAT7, RILPL1, IPPK, RN7SL371P, UBE3C, PRRG4, ZNF770, MIR4252, OVOS2P, AKAP1, RAB33A, LYPLAL1-DT, VCF1, GSR, CLEC4OP, COMMD6, UTP4, ENSG00000235159,
ENSG00000279063, NHP2, TTI1, MTIF3, WDR6, ENSG00000233259, LINC02202, MINCR, OSTM1, ENSG00000280304, CD3E, BAZ2A, TRIM62, KCNQ4, KIF9, UBXN4, SCOC, GNAL, ENDOD1, ANKRD44, FTX, TRIM2, COQ7, RNA5SP146, TRIM26,
ABCF3, CLMN, HEIH, MRPS11, ALG1L10P, CEP290, PIK3CB, ETV2, MTSS2, BTAF1, PAQR3, SYCE2, ZFHX3-AS1, TP53BP1, SLC1A5, AP003419.3, LCT, NDUFAF1, MACC1, ARFGAP1, TEAD3, PPP1R7, POLR2D, IL10RB, DNAH17,
LINC01843, ZNF567, STXBP3, PLBD1, SMARCB1, NPC2, XK, YIF1B, TCP11L1, RPS17P7, WDR24, LOC105370645, ZNF367, ENKD1, KPNA5, HCLS1, PPP1R3A, FASTKD2, CD83, IFIT2, CCDC28B, ENSG00000261423, AC005779.2, EVI2B, AC073896.4,
ZC3H12D, IMMP1L, OGDH, ENSG00000265008, HRH2, UBAC2, LMNB1-DT, ALG14, FOXP2, LINC00173, BRSK1, SNAP25, AL049629.1, TGDS, CDCA4, ENSG00000228236, ZNF429, ENSG00000262097, IGF2BP1, NOVA1-DT, LRWD1, RPL9P17, MUCL1, AC022098.4, PVR,
MIR6790, PXN-AS1, AP003718.1, TRAV5, RRS1-DT, INTS9, RNU6-7, ZNF518B, SCCPDH, ABCA3, COX7B, H2BC11, ACRBP, DGAT2L6, EID3, ARMCX1, SPECC1L-ADORA2A, PRSS3P3, ARID3C, SNHG7, TAF1B, CARD19, ZP1, SHOC1, UQCRFS1-DT,
ENSG00000249669, TMEM156, HFE, SLC61A1, MAPK7, FOXO1, GAA, ATP6V0E2, GNL1, GIMAP8, ARHGEF11, LRRC61, ABCA12, SCAMP1-AS1, MRFAP1L1, SLC35F1, RPS6P8, LAMP2, XPO4, IGHV1-2, LCN10, PDIA6, FEN1, ENSG00000269514, SLC35D1,
MIR4638, CEP78, MCPH1, QTMAN, MIR194-2HG, CCDC14, POLG, GOLGA8A, TFDP1, DCAF4, CCL4L2, BICD1, DPP10, ENSG00000259235, TRAPPC4, ELMOD2, TSC22D1, GAPDHP36, EMC10, ENSG00000230729, PRDM15, TUBGCP3, AP001453.2, PHF21A, RO60,
MCTP1, KIR2DL4, LINC02321, ENSG00000263307, MT-TR, DCPS, UCHL5, TBC1D30, AC009950.1, ENSG00000175779, ZNF776, MEMO1P4, TBX1, LRRC24, VPS13B-DT, RAI14, ENSG00000259370, PRKACA, MILIP, AKAP5, PPM1N, LRP1, DANCR, ACBD5, SLC28A3-AS1,
HOXC13-AS, ENSG00000176912, TCF20, MIR4674, GEM, TRPC3, AC083843.2, TIMP2, CRADD-AS1, TMX2-CTNND1, ARRB2, DPM3, IQSEC1, NIPSNAP3B, PPP6R2, STRIP1, ENSG00000271849, TIRAP-AS1, ADGRG1, ENSG00000204121, ENSG00000270977, MED19, MIR4645, BRD7, ARL14EPL,
COPZ2, CXCL8, HMGA2, ZSCAN2, ENSG00000224071, LINC01780, ENTPD7, A2M, ENSG00000272459, ENSG00000278962, MARS1, RPL27A, UQCRH, KANK2, ENSG00000174840, TMEM107, SGPP1, EEF1D, AKAP19, NEBL, SNORA78, GTF2E1, ENSG00000253879, GPAA1, ENSG00000280422,
H2AJ, ULK4, ATP5PD, SERF2, ASB9, MGAT4B, E2F5, DCUN1D1, ENSG00000271335, ENSG00000274225, LINC02954, LYRM2, ENSG00000271025, ST8SIA5, NPPA, AC019197.1, MIR759, CIMAP3, APOO, RNA5SP103, LPIN1, ENSG00000274114, SCARNA16, FKBPL, BOD1,
BAG2, PAQR4, SDHAF1, ENSG00000280129, ERCC2, MPP3, SPTB, AFF3, SERTAD3, RCN3, FAM227A, CCDC57, CCDC6, ENSG00000243280, PTCRA, PCID2, EYA3, C9, AC126768.2, LIN7B, ENSG00000267858, NMNAT3, TRIM58, MYEOV, ADSS1,
DCAF8-DT, CFAP73, NME3, C2orf69, SLC1A7, HERPUD2-AS1, RPS15P9, ENSG00000282840, SAMTOR, RHOT2, NDUFAF3, MIR7-3, DONSON, KIFAP3, MIR4482, TRBV7-3, RNU7-38P, MIR378D2HG, SLC25A24, ZSCAN9, FANCE, UBQLN4, RNU4-41P, MIR595, PDE7B-AS1,
SNX13, PIP4P1, S1PR4, RNA5SP180, ZNF71, ENSG00000272524, NDUFB5, GPD1L, TBC1D10C, PLEKHO1, SSU72, LINC02643, PTGES2, SPATS2, UBR1, NIFK-AS1, CXCR1, RDX, RAB21, CAMKK2, ENSG00000260874, MDGA1, MIR4515, ENDOG, SIMC1,
TAF1D, SETD9, PPP1CC, AC012456.2, ZNF234, EML2, KCNK5, LINC00385, NR6A1, ESAM-AS1, ZSWIM2, AC243960.1, TOP3A, AC087500.2, SENCR, IL6R-AS1, LOC105372430, CFAP69P1, ZNF613, MRPS30, ENSG00000268364, GSG1L, TAPBPL, KAT2B, RHNO1,
ENSG00000267121, SMARCA4, ZNF8, ARL6IP5, CAPSL, LOC124902453, CCDC169, AC084871.1, NABP2, ZMYND19, MIR4727, REC8, ENSG00000246323, AC017104.1, CYYR1-AS1, AL356966.1, ENSG00000283316, GID4, EPDR1, FBXL14, GLYR1, ENSG00000231584, ENSG00000237298, ENSG00000279821, AKAP17A,
P2RY6, TTC6, CDC37, ZNF398, USP34-DT, OAT, FOXC1, NR3C2, ALG9, NOS1AP, OPA1, ENSG00000269755, STPG1, GLUL, SAT1, MARCHF10, MFAP4, ZCCHC8, ENSG00000196951, AP004609.3, ENSG00000259228, CNTNAP5, SAMD9L, RPS6P17, DPH6-DT,
SLC12A6, H2BC4, NRCAM, MINDY1, TRIT1, C22orf39, ENSG00000264443, GFI1, FAM171A2, WDFY3, TUSC3, WWC3, SLFN5, RASSF1, PTGFRN, DNAH10, COL2A1, ENSG00000275468, CASP6, KMT2E, SPPL2B, ABCA9, BEST3, PFKFB3, AL022157.1,
IFT172, ENSG00000226025, ENSG00000279430, ZNF142, RNF43, FLYWCH1-AS1, GCDH, SSR4P1, ENSG00000228007, DOK4, CCNT2, TNFSF15, TRIM5, AC135371.1, RTKN2, RNMT, AC079447.1, LINC01366, RNPS1, E2F1, CD101-AS1, TSPAN31, NXN, AMZ2, RAE1,
LCORL, RALGAPA2, MIR320A, SCRT1, RNASEH2A, GPI, DDX11L10, TATDN2, MIR9-3HG, COL27A1, TMC1, SEC31B, ENSG00000188280, IGHVII-15-1, HAMP, STXBP1, LINS1, ENSG00000230322, RPS3AP32, RRM2, FES, PRO1804, RORB, CLIP3, PIK3R6,
ENSG00000239911, IRF5, ARK2C, CSTA, RC3H1-DT, KDR, LDAF1, SHFL, LINC02288, ATOSA, UBE2L6, SNRK, LRRC4, AC009053.2, RPS4Y1P1, CNN2, NUDT18, DVL3, AL158207.2, TRAJ47, LOC101928965, ODAD1, RHOQ, PTTG1, MRNIP-DT,
SEC11C, NDUFV1, SNORD25, SLC25A10, TPX2, RASA3, AMOTL1, SLC4A5, AF096876.1, CENPN, VTI1B, EMC3, CISH, TBC1D17, TRUB1, DLX4, ENSG00000258017, DDC-AS1, PAK5, CERK, SELENOV, GPR34, AL392046.1, DCAF11, SDHC,
ENSG00000250222, ENSG00000270427, AP003119.3, SLC39A8, TNNI2, ADM5, TINAG, ENSG00000260031, AC010504.1, ENSG00000277035, ATP6V1H, SGSM3, ZNF586, ENSG00000254275, ENSG00000246115, SLMAP, AC073842.2, LENG9, MAP1S, ZNF778, SMIM14, ENTPD5, TIGD4, PTCD1, ISL2,
SNHG32, EGR1, RPL30, VARS1, CLIP1, LHB, VCAM1, RNU7-63P, ZFP91, CLBA1, TBL1XR1, RPS17P1, SMPD4BP, TMEM14C, PPME1, ENSG00000214759, RPS6KA5, PDXP, TMPOP2, TATDN1, ENSG00000226239, PARP2, MB, TYW1, LOC124900275,
SLC17A3, CIMIP6, VPS11, PLCB2, HOPX, ENSG00000254854, ENSG00000260005, ENSG00000252408, TIPRL, AL356055.1, MYO15A, LINC01322, TIGD6, CD2, ENSG00000220412, AC096920.1, COPS8, MAD2L1BP, ENSG00000224157, CCR4, SNX24, BCL2A1, ENSG00000254979, ENSG00000239523, CEP250,
PLSCR3, ENSG00000261793, CD48, ALOX5AP, PGAM5, NF1, ENSG00000253887, GPHN, YARS1, FBXL12, ZNF185, AC139768.1, ENSG00000223813, GLDC, AL109811.4, ENSG00000145075, NAMPT-AS1, NUP210, GNPAT, PPFIA3, MTHFD2L, CUX1, SLC9C2, HVCN1, CCNA2,
BTN1A1, ENSG00000257139, AC020934.2, MC1R, RPS6KA3, G6PD, ESYT2, NCAM2, ADAMTS17, ANXA7, ENTREP3, AC091271.1, AL357793.1, GUSBP2, MIR4513, AC015802.5, KIF18A, DYSF, RUSC1-AS1, EFHB, MIR5680, TMEM138, MIR3667HG, ENSG00000234060, HELB,
SRCIN1, GLI4, FRMD4A, ZNF740, VBP1, MIR6797, ENSG00000257129, IKZF4, FAM3A, ENSG00000177822, JHY, ADAMDEC1, LOC100419293, CHCHD3, TAMALIN, DNTTIP2, LINC02271, ENSG00000230952, AP000265.1, SV2B, MED12L, SMIM7, ENSG00000280916, ENSG00000275406, CBX2,
ENSG00000279907, LILRB1, RNPEP, F5, AGK-DT, ALPK1, GPR62, MYL12A, ZCCHC7, COMMD7, DOK3, TOMM20L, DNAJC10, ENSG00000283233, ENSG00000278217, OLAH, ISLR2, ENSG00000214559, USP43, AC106028.2, CNPY3, TRIM23, TSC22D1-AS1, CALCOCO2, CTCF,
IL12RB1, ZNF564, ENSG00000248585, B3GALT9, ENSG00000271443, MIR4471, MIR4520-2, ENSG00000268510, AC092944.1, RPL15P11, ACOX1, USP19, CGN, GAS1, MIR1915, AMBP, DCTN6, DGAT2, TVP23C, ENSG00000273345, DNER, NUBP2, AL355303.1, AC020659.2, SHE,
LOC105376805, RNF185, DRICH1, RPS6P12, S100A9, PSMG2, HEXA, KBTBD6, AC097359.3, XCL2, GPR84, RPL37, GYG1, PDGFB, AC010542.5, LIPM, DPH1, LOC107985579, ADGRG6, ZNF354A, ARHGEF18, ATP6V1B2, EML2-AS1, ENSG00000265028, XBP1,
YY1AP1, LINC00506, TUBGCP2, AC016027.1, EPOR, CRADD, RPAIN, GABARAPL2, ENSG00000225173, MKI67, XPO5, EPHA4, ISCU, CFAP57, ENSG00000278863, EIF2B4, LOC124904546, HDAC5, FAM50A, CAPZA1, ENSG00000224916, ZMYM5, PHACTR3, LHX4, MIR4446,
ELK1, PRKRIP1, GDI2, LOC105369147, RALBP1, NTRK3, LINC01550, FAM170B-AS1, ENSG00000270177, ADRA1B, LGR4-AS1, CAPN12, LINC01619, MOGS, MYH9, LOC645482, ZNF565, FFAR2, PPM1F, TMEM131L, FKBP3, SNHG25, UBTD1, LINC01012, ZNF25-DT,
HOXA3, ELOB, DDIT4, LAMA3, ABHD1, ZFYVE19, ENSG00000271784, RNU2-4P, ARHGAP22, AC022509.4, CHRNA5, KIF23-AS1, URGCP, POLR3B, RALY, ENSG00000280221, GMPPB, FAM66B, GDPGP1, AC011840.3, GSN-AS1, RPSAP74, CPEB2, AC004877.1, CFAP92,
OTX1, DNAJB4, DZIP1L, AC007336.2, EIF2S1, SPRED2, KCNH1, GRWD1, ATP1B3, ENSG00000279939, DRAM1, SYT9-AS1, CMTM7, LINC01762, LATS1, PRDM8, LOC124900246, PCNT, WDR74, ATP2A3, PRXL2A, MSL1, ENSG00000226803, SNHG31, SACS,
ABCC10, ENSG00000267385, SCRN3, PGPEP1, OLMALINC, AGA, ENSG00000271192, PNRC2, KLRG2, TMEM134, ZMIZ1-AS1, MT-ATP8, MIR3188, CLDN6, TRIM21, PTPRF, DDHD2, AC073046.1, NEK1, PTDSS2, ENSG00000254308, DNAAF6, MPHOSPH6, ENSG00000220804, LRFN5,
TRPC6P1, ENSG00000231162, DLGAP4-AS1, ZNF417, TNNT3, ZNF772, LILRB4, ENSG00000230400, RN7SL160P, ENSG00000224727, RMND5A, BRWD3, NDUFA11, PSMC3, AP001160.3, KCTD4, SIRAL1, HABP2, MMP9, MTA1-DT, ENSG00000187999, PRDM10, ARL2-SNX15, ENSG00000275834, ENSG00000271949,
AL139246.5, DRAP1, PSEN2, UFC1, LOC284798, PCDHB2, SNX29P2, TRAV30, PRDM1, CDS1, NUDCD2, LAMP3, ZHX3, NETO1, RNU2-25P, TMEM45A, LPIN3, PNMA8A, KRABD5, STAM, IFNAR1, BTRC, MFSD2B, LNX1, AP001189.5,
CDHR1, AC010735.2, ZNF577, STAT5B, HCG20, CEP192P1, RNVU1-27, TMEM101, ZFP62, ANKRD40, PARP6, RANBP3, EPC1-AS1, AL512625.2, AKR1C1, TSPAN10, TENM4-AS1, MYOZ3, LOC124904631, AL662844.4, LURAP1, MYO15B, ENSG00000225978, BCDIN3D-AS1, BLZF1,
UBE2G2, HECTD4, TMEM91, SLC38A12, B3GNT5, CFAP43, ENSG00000227671, AP3S2, AHI1-DT, MPPED2, DDX17, FMO4, HERPUD2, CCP110, PAK6-AS1, ZBTB8A, ADSS2, ST8SIA4, SART1, ATXN7L3, WDR35-DT, ZBTB6, PIP5KL1, GPR132, PRR5-ARHGAP8,
SNX1, ZNF579, NOC4L, AL390816.2, HDAC11, SORT1, AC091045.1, SLC38A3, SERGEF, PSMB2, SLC12A4, PCYOX1, LTV1, MORC2, GTF2A2, ENSG00000225511, CCDC86, AHSA1, LOC105371079, LDHB, CBY1, TEX10, DYRK2, AL158055.1, PCED1B,
VPS13D, TNK1, KCNJ11, ST6GALNAC1, VOPP1, ENSG00000277108, ABHD14A-ACY1, WDR91, LOC124900205, CLTB, INCENP, TTC12, PHF8, ENSG00000182257, DPY19L2P4, CYB5R1, ZBTB20, NOL4L-AS1, MIR3680-1, RSPH1, EPS8, ENSG00000232208, ATG101, CYTOR, AMER1,
MON1B, SHCBP1, F2RL3, SLCO4C1, ENSG00000283440, DAAM2-AS1, APOL1, AATBC, MIR5689HG, SDSL, ENSG00000277599, POLH, C9orf163, MIR4762, ZNF544, LINC02018, PTBP3, CD2AP, CNOT6L, TSNAX-DISC1, GLYATL3, SPRED1, ENSG00000228848, TMEM144, ENSG00000254762,
PCDH19, SUGCT, SCP2, RBM12, TBC1D9B, RAB11FIP1, CRLF3, EIF5, MAT2A, MPRIP, NPEPPSP1, ENSG00000244153, ENSG00000233730, IFNLR1, CD9, SLC38A9, FCRLB, FAS, AC010997.5, LINC00347, AL731577.1, AC123768.2, PHIP, EML5, ENSG00000237301,
MIEN1, ATP6V1A, FAHD2A, ADAM8, ASXL2, AC009495.3, LINC01152, NUDT6, GAPVD1, BCL2L2, DDX11L2, ENSG00000254779, NBPF15, ENSG00000249096, TRMT1L, SPAG6, C1D, PFKFB4, ENSG00000278330, SLU7, NBPF1, ENSG00000243538, RTF1, HNRNPUL1, UTP20,
RPP21, ZBTB47, QRICH1, POLR1F, SUPT6H, LINC01145, ANO10, ACSBG1, CBLB, SLC60A2-DT, ENSG00000279230, NDUFAF5, HMGB1, C1orf50, POLB, MARS2, PSME3IP1, EIF3M, HSPA6, EFNA5, ENSG00000225098, AC020658.5, PDE4DIPP6, ENSG00000276706, MIR5696,
NCAM1-AS2, SMC1B, PMAIP1, FBN1, LINC02991, ZNF763, HSPA14, DACT3, MEAK7, PRDX3, BEND4, BMS1P4-AGAP5, HLA-DMB, MCM8, LINC01363, RAPGEFL1, ARFGAP3, EP400P1, NAB1, AC073657.1, PPID, CARMIL1, RPRML, LUC7L2, RABGEF1,
ENSG00000230157, ENSG00000257497, PID1, PHETA1, TLCD4, ENSG00000267552, CCDC192, MIR27B, TTC7A, SOX7-AS1, AL160411.1, KLHDC10, NDUFS6, LOC730098, AC021242.3, ENSG00000278891, SMU1, AC007780.1, LSM8, GGCX, CHD8, AC009509.2, RASSF4, AL139230.1, ATP10A,
TMEM82, PSMC1, ZMAT5, ENSG00000267280, IGLV1-51, EIF3L, CGGBP1, PELI1, LPCAT2BP, ENSG00000259747, MAPKAPK5-AS1, PDGFC, MIR210HG, IP6K1, MIR3662, CGRRF1, CARF, AC008543.5, ZNF607, TANGO6, CLN6, CCDC157, LINC01837, AP000777.1, INO80,
MT-ND6, MT-TM, ENSG00000225264, MKNK1, RNASEH1, AC067852.3, SALL4, DMGDH, EVX1, PIH1D1, AC069213.1, ANKRD26, GUSBP11, LUC7L, PRSS51, RNU6-696P, VPS33B-DT, EXOC6B, TNFAIP8, SLCO2A1, PRPH, INCA1, GPSM2, PSAP, AHCY,
UBXN6, MGRN1, RNF222, AL356310.1, SLC9B2, B3GALNT2, PCBP4, RNU6-112P, TMEM213, ENSG00000220139, RNU6-351P, PHGDH, FCRLA, SLFN11, AC005920.1, ETHE1, CRIPT, LINC01003, MLH3, POLI, ENSG00000252425, PTS, CRIP2, AC131956.2, COMMD10,
SF3B4, ENSG00000264545, ENSG00000275645, SLC35E3, NFKBIZ, PAX6, IL17C, SAMD12, TTC38, LINC03015, AC093010.2, JARID2, ENSG00000242759, FADS1, EXTL3, ZFAND3-DT, ATP8B2, HMG20A, IL1B, NUP98, AC090948.1, RERE, ARHGEF40, PRRC2B, RPL35,
NOMO3, KIF18B, SLC25A1, SMARCE1P5, SMARCAL1, PIMREG, TASOR2, CHROMR, RXYLT1, ZNF562, MTERF4, ENSG00000270607, ENSG00000260282, NXPE1, FANCI, AL138899.1, RBM27, ENSG00000275198, ENSG00000246877, PFKP, CCDC97, NHSL1, NT5M, PTPRA, SGPL1,
ENSG00000278952, ANKRD50, LINC00574, TIFAB, CXCR6, LINC00973, KPNB1, HTR5A, LRIG2-DT, ZNF585A, C11orf58, BTF3, CORO1C, NUDC, LOC124904048, SELENOH, THAP2, ENSG00000283635, PPP1R36, CASP2, AP000786.1, LYVE1, EIF1AY, NLGN1, SORBS2-AS1,
CCL24, CLEC4D, ENSG00000276958, TRADD, PDZD11, PCMTD1, PRPF4, AC090506.1, KLF17P2, ENSG00000227028, SYNGR2, PROSER2, THUMPD2, H2AC12, FRY, PTGR3, COPB2, URM1, LINC01347, ZNF653, TRMT112, HPCAL4, MORF4L1, CAMK4, ENSG00000260018,
RUFY1, RPS6KA1, AOPEP, MAP3K21, SEL1L2, FABP5P5, NIPSNAP1, RPL7P50, STAG3L4, HBEGF, SLTM, KCNS3, ENSG00000258728, HMGB3, ARL1, PEBP4-AS1, IGHV2-70, ENSG00000277511, ENSG00000278077, AC114956.1, KCNH6, ENSG00000257065, ENSG00000261242, L3MBTL4, MIR3154,
LOC124900430, ITPKA, ADGRA2, MARK1, LINC01504, FOXA3, ZFP36, HCCS, DIXDC1, AC007953.1, ENSG00000225979, CCZ1B, LOC101928881, RPL17P15, RFXAP, FOSB, NDUFC1, PPIAP68, KCNJ5-AS1, OSBP, FENDRR, ENSG00000235010, RNGTT, SLC37A4, ZNF213-AS1,
CSAG1, NR2C1, LINC01962, SIAH3, ZNF154, TMEM132D, WFDC10B, PEX14, ANLN, IFT25, AMIGO2, PRKAB2, CASC2, AP000282.1, SFT2D2, TBCK, TMEM170A, ENSG00000227946, AL049552.1, NUP88, ENSG00000262001, AP000345.2, CACNG6, IL5RA, QSER1,
MIR567, CHCHD6, CPEB1-AS1, TUBG1, RPL30P12, EPHA3, LOC124900532, PEAK3, ENSG00000283620, KIF14, TENT2, ENSG00000231799, ANKS1A, AC112907.3, ENSG00000261427, ENSG00000272525, DUS4L, STRA6, TMTC3, HIST2H2BB, ENSG00000225760, CA6, PCDHGA8, LOC124904974, LOC101927344,
ZNF551, SLC34A2, FERMT2, RAD51, ENSG00000213711, SRP68, ENSG00000270400, ENSG00000236352, SPINDOC, FH, ADISSP, MOV10, ENSG00000279809, EFEMP2, APELA, ECE1-AS1, SATB1, PRKAG2, TMUB2, SORL1, AC008608.2, DYM, PDIA3, ZNF19, CDC37L1,
DDX19A, BOLA1, UBTD2, ZNF148, ISG20L2, ENSG00000265257, IGHJ2P, ENSG00000248200, TBXA2R, AC144450.1, AC006581.1, RPL31P29, ENSG00000276087, MIR634, CEMIP2, NHLRC2, ENSG00000231304, SLC29A1, NACA, PLPP1, VIPR2, MIAT, LINC02159, ENSG00000213601, TESMIN,
HECW2, ENSG00000181222, STAC3, ENSG00000272410, LINC01169, H2BC26, LITAF, RASL11A, SLAMF1, INTS6L-AS1, ELF3, SUN1, DGKQ, ANXA5, TFCP2L1, RIMS2, HEXA-AS1, NR1H3, TK2, IL13RA1, SLAMF6, TBC1D32, AC244453.2, UPF2, ELOVL6,
PLG, BTF3L4, ENSG00000256128, ZNF473, EDNRB, AL139120.1, RNA5SP60, ENSG00000270024, SCTR, ZNF443, WDR43, UGT3A2, MT-TL2, TPRA1, MX2, LINC02983, PI4K2B, ANGPT1, AC026202.2, PSMB5, NUP210L, PTPN14, PAN3, CLCNKA, PNMA1,
AC116348.3, ENSG00000235822, ENSG00000275693, AP001062.2, CHEK2, FCER1G, NADK2, CHRM3, TBX18, YIPF4, AKR1A1, EPHX2, SLC25A44, ENSG00000255835, MYCN, RNVU1-26, BTG2-DT, ENSG00000260170, PARD3B, AC023509.3, AFG1L, CPEB3, NUDT2, KLF7, MOK,
NCDN, ENSG00000280331, MIR3928, ZNF575, MSL3, ENSG00000267764, FBXO34, DZANK1, ALDOA, JSRP1, SLC7A5, STIP1, ESF1, PPP2R2A, MMACHC, KLC2, ZNF169, ZNF304, MYO18B, ESAM, EML1, PPP1R35-AS1, ENSG00000261349, IL4, AP002358.1,
ENSG00000227610, RNU6-8, AC017076.1, DNAJB6, AC073342.2, CRK, NGFR, ADARB1, CDC20, SNORD104, NGEF, GABPB1, CHAC1, PLXDC2, SMIM15, ENSG00000259577, BFSP2, B3GAT1-DT, ENSG00000179038, TECPR1, ZNF674-AS1, CSE1L, STK11, ITM2B, LYN,
BCAN-AS2, ADGRA3, ANAPC11, GKAP1, GPHRA, FBXL19-AS1, CSRNP1, RFC4, ENSG00000168852, ENSG00000242154, ALG13, ENSG00000259273, TMEM135, FPGT-TNNI3K, REXO4, TACC3, ENSG00000235785, NDUFAF2, MRPS35, MIR3202-1, DDX39B, SLC16A12-AS1, TPCN2, AC005529.1, ARHGEF17,
AC131971.1, DYNC2LI1, DHCR7-DT, TM4SF19-AS1, ENSG00000275772, NINJ2-AS1, FZR1, TCEA1, EGR3, TP53INP2, TRGV1, ACSL6, CHMP4A, ENSG00000273155, RNVU1-21, EEF2KMT, HEATR6, ENSG00000214999, FGF13, TVP23C-CDRT4, AC006960.3, KTN1, NARS1, C4orf36, BPHL,
ENSG00000250400, ENSG00000245261, TRIM14, GNPNAT1, TADA2A, ZFYVE27, SLC25A5-AS1, AMIGO3, ENSG00000273004, ANKRD23, ENSG00000267676, ALOX5, ENSG00000261437, LCMT1-AS1, UPF3B, CLPB, ANTKMT, PTH2, LENG8-AS1, CCDC74A, CYS1, CXCL10, ENSG00000232486, FHL3, RNU2-63P,
LOC124900295, API5, PYCR3, PIGC, RAD50, GPR35, MIR4530, RPL10A

Factor: MYB (MYB proto-oncogene, transcription factor)
